Set: COLO-320-HSR
Species: Homo sapiens
Database: Harmonizome dataset COSMIC Cell Line Gene Mutation Profiles
Description: disease: colorectal adenocarcinoma (Cell Line Ontology, CLO_0002547)
Set type: cell line
Association: gene-cell line associations by mutation of gene in cell line
Measurement: gene mutation by data aggregation

Genes (334):
ABCA12, ABCA13, ABCC10, ABCC8, ABI1, ABTB2, ADAMTS5, ADAMTSL4, ADGRE2, ADGRF2P, AEBP1, AKT3, AMER1, AMHR2, AMIGO2, AMOTL1, ANGPT4, APBB1IP, APC, APOB, ARHGAP28, ARHGAP8, ARHGEF17, ARID4A, ARK2C,
ASCC2, ASXL1, BCAP29, BCL9L, BGN, BHMT, BLTP3B, BOC, BRCA2, BUB3, C1D, CACNA1G, CACNB1, CAMK1, CAPN13, CARD14, CCDC14, CCDC17, CCDC93, CD1B, CEP170, CHRNB4, CLEC2A, CLN6, COIL,
COL12A1, CRLF1, CRTC2, CSF2RB, CWF19L1, CYLD, CYP2A7, DAAM2, DACH2, DDX10, DDX51, DHX38, DLGAP2, DNAH1, DNAH12, DNAH14, DNAH2, DNAI3, DNAJA3, DOC2A, DOCK8, DPPA4, DRC7, DYRK3, ECPAS,
EDEM3, EIF5B, ELAPOR1, ELOA3BP, EP400, EPAS1, EPB41L4A, EPPK1, ERN2, F8, FAF1, FAM135A, FAT4, FBXL12, FBXL7, FGF4, FNIP2, FOLH1B, FRG2C, FTHL17, FUS, FZD8, GAK, GCKR, GGN,
GIGYF1, GJA8, GLYR1, GOLGA3, GOLGA6B, GP2, GPN1, GRIK1, HACE1, HASPIN, HBG1, HESX1, HRG, HS2ST1, HSPA12A, HSPG2, HTRA1, IARS1, INO80, IPO5, IPPK, IQCN, ITGA1, KANSL1, KCNA3,
KCNF1, KCNH2, KCNT1, KDM4C, KDM5B, KEAP1, KIAA1671, KIF23, KIF2B, KIF3A, KRT2, KRT74, KRTAP9-4, KYAT3, L3MBTL2, LAMA5, LCA5L, LCLAT1, LCMT1, LCP2, LIM2, LIMS1, LMOD1, LRGUK, LRIG3,
LRPPRC, LRRIQ3, LYST, MAGEB2, MAGEC3, MAP1A, MAP2, MCAM, MDC1, MED1, MED13, MEP1B, MGAM, MMS19, MORC1, MPP3, MRPS35, MS4A1, MSH2, MTMR3, MTUS2, MUC12, MUC4, MUC5AC, MUC5B,
MUC6, MYH4, MYLK3, NAT1, NDST1, NEB, NEK5, NEK8, NEO1, NET1, NFKBIA, NHSL3, NLGN1, NLRC3, NLRP11, NOD2, OBSCN, ODAD1, OLR1, OR2A12, OR2T33, OR51G1, OR51G2, OSBPL9, OTUD6A,
PATJ, PCDHA12, PCDHA6, PCDHB1, PCDHGA8, PCDHGB2, PCNX1, PCNX2, PCSK6, PDE3B, PDE4A, PDE5A, PDZD2, PHLDB2, PIAS4, PIK3C2B, PITRM1, PKD1L3, PKHD1, PKLR, PLBD1, PLEKHA5, PLEKHG5, PLOD2, PODN,
POGLUT3, POLR1A, POP5, PPIG, PPM1M, PPP1R12B, PRDM1, PRR5-ARHGAP8, PRRC2A, PTGS2, PTK6, PWP1, PYGM, PYGO1, R3HDM2, RALGPS2, RALYL, RAPGEF3, RASA1, REG1B, REG3A, RELN, RFESD, RHBG, RIPOR3,
RNF213, RPA2, RPA4, RPL23A, RPS10, RPS6KC1, SCN9A, SERGEF, SFRP4, SGK3, SH2D3C, SHANK2, SHPRH, SIAE, SIGLEC12, SLC15A3, SLC4A10, SLC5A12, SLFN12L, SNAP47, SORBS1, SPATA31D1, SPATA31D4, SPEN, SPG11,
SSH2, STEAP3, STK40, SUGP2, SYNE1, TANGO2, TIMP3, TLE1, TMEM214, TMEM67, TMPRSS11D, TMPRSS15, TMPRSS2, TNS1, TNS2, TONSL, TOR1AIP1, TP53, TPRG1, TROAP, TRPM2, TRPM3, TRPT1, TRPV4, TSNAXIP1,
TSTD1, TTC16, TTN, TUT4, UAP1, UBASH3A, UGT2B11, UGT2B15, UNK, VPS13C, VPS8, VRK3, VTN, VWF, WDR37, WDTC1, XYLT1, ZC3H13, ZIM2, ZMYND8, ZNF133, ZNF222, ZNF257, ZNF311, ZNF320,
ZNF445, ZNF534, ZNF585B, ZNF607, ZNF697, ZNF773, ZP2, ZRANB1, ZYG11A
